# transmembrane receptor protein tyrosine kinase signaling pathway (GO:0007169)

Organism: Caenorhabditis elegans
Source: WormEnrichr library GO Biological Process 2018
Set type: genes annotated to a Gene Ontology biological process

Genes (67):
- egl-15 (Myoblast growth factor receptor egl-15;receptor protein-tyrosine kinase)
- C25A8.5 (Tyrosine-protein kinase)
- efn-3 (Ephrin RBD domain-containing protein)
- kin-6 (pseudo)
- C18H7.4 (Tyrosine-protein kinase)
- W01B6.5 (Tyrosine-protein kinase)
- abl-1 (F-actin binding domain-containing protein;Tyrosine-protein kinase;Tyrosine-protein kinase abl-1)
- C55C3.4 (Tyrosine-protein kinase)
- T06C10.3 (Tyrosine-protein kinase)
- dao-5 (Nucleolar protein dao-5)
- F22B3.8 (Tyrosine-protein kinase)
- daf-2 (Insulin-like receptor subunit beta;Protein kinase domain-containing protein;receptor protein-tyrosine kinase)
- rol-3 (Protein roller-3)
- vab-2 (Ephrin RBD domain-containing protein)
- ins-6 (putative insulin-like peptide beta-type 5)
- kin-14 (Tyrosine-protein kinase)
- T25B9.4 (Tyrosine-protein kinase)
- efn-4 (Ephrin-4)
- efn-2 (Ephrin RBD domain-containing protein)
- unc-64 (Syntaxin-1A homolog)
- kin-21 (Tyrosine-protein kinase)
- Y69E1A.3 (Tyrosine-protein kinase)
- egl-4 (cGMP-dependent protein kinase;cGMP-dependent protein kinase egl-4)
- ifta-2 (Intraflagellar transport associated protein 2)
- Y38H6C.20 (Protein kinase domain-containing protein)
- F26E4.5 (Tyrosine-protein kinase)
- ZC581.7 (Tyrosine-protein kinase)
- egl-17 (uncharacterized protein)
- T25B9.5 (Tyrosine-protein kinase)
- soc-2 (Leucine-rich repeat protein soc-2)
- ark-1 (Ack-related non-receptor tyrosine kinase)
- Y116A8C.24 (Tyrosine-protein kinase)
- emb-9 (Collagen alpha-1(IV) chain)
- Y43C5B.2 (Tyrosine-protein kinase)
- R11E3.1 (Tyrosine-protein kinase)
- akt-1 (Serine/threonine-protein kinase akt-1)
- kin-5 (Tyrosine-protein kinase)
- src-2 (Tyrosine protein-kinase src-2)
- K09B11.5 (Tyrosine-protein kinase)
- nipi-4 (Protein nipi-4)
- kin-24 (Tyrosine-protein kinase)
- C35E7.10 (Tyrosine-protein kinase)
- pkc-1 (Protein kinase C;Protein kinase C-like 1B)
- frk-1 (Fer-related kinase 1)
- Y47G6A.5 (Tyrosine-protein kinase)
- trk-1 (Protein kinase domain-containing protein)
- F59A3.8 (Tyrosine-protein kinase)
- unc-52 (Basement membrane proteoglycan;Basement membrane-specific heparan sulfate proteoglycan core protein;Ig-like domain-containing protein)
- kin-32 (Inactive tyrosine-protein kinase kin-32)
- F23C8.7 (Tyrosine-protein kinase)
- hlh-13 (Helix-loop-helix protein 13)
- csk-1 (Serine-threonine/tyrosine-protein kinase catalytic domain-containing protein;Tyrosine-protein kinase csk-1)
- akt-2 (Serine/threonine-protein kinase akt-2)
- spe-8 (Spermatocyte protein spe-8)
- ist-1 (IRS-type PTB domain-containing protein)
- let-756 (Protein let-756)
- kin-26 (Tyrosine-protein kinase)
- F57B9.8 (Tyrosine-protein kinase)
- aap-1 (SH2 domain-containing protein)
- daf-16 (Forkhead box protein O)
- stam-1 (Signal transducing adapter molecule 1)
- T21G5.1 (Tyrosine-protein kinase)
- ZK622.1 (Tyrosine-protein kinase)
- R05H5.4 (Tyrosine-protein kinase)
- shc-1 (SHC-transforming protein homolog 1)
- Y52D5A.2 (Tyrosine-protein kinase)
- src-1 (Tyrosine protein-kinase src-1)
